# primary coenzyme Q10 deficiency 8

Organism: Rattus norvegicus
Source: Rat Genome Database disease ontology annotations
Evidence codes: ISO sequence orthology

A primary coenzyme Q10 deficiency that has material basis in an autosomal recessive mutation of the COQ7 gene on chromosome 16p12.3.

Genes annotated directly (1):
- Coq7 (coenzyme Q7, hydroxylase): ISO from OMIM; ISO from ClinVar PMID:25741868

Identifier: DOID:0070245
Synonyms: coenzyme Q10 deficiency-8; COQ10D8
Parent terms: is a coenzyme Q10 deficiency disease
